Organism: Homo sapiens
Source: ChEA3 tissue library, cervix
Content: genes co-expressed with the factor in samples of this tissue

Co-expressed genes (300):
RPSAP46, KCNH6, PCSK2, FTH1P2, C10orf67, TMC5, HINT3, RPL21P122, HES7, SLC23A3, FCGR2A, HMGB1P39, SIAE, C19orf48P, TMC1, RNASEH2B, FAM178B, MIR1915HG, HNRNPA1L3, LMOD3, ZDHHC15, SLITRK1, PCDHB1, ZNF652, NAP1L1P1,
PCDHB16, AL354828.1, ZNF75A, CCDC144NL, C17orf67, GNRHR2, EPHA10, SLC19A3, MTHFD2P1, MPP4, PLA2G4D, ADD2, CHRNB4, FAM161A, PAFAH2, HNRNPA1P40, PCNX2, GRAMD4P3, NOTO, EIF1AY, SLC4A1, MYOG, SV2B, GDPGP1, LRMDA,
PGBD4, EFR3B, SERTAD3, SNHG32, LGI1, KANK3, SLC36A2, IQCN, CDC5L, MON1B, AC006509.7, SULT1A1, FGF18, TTC39C, CLN8, ADCY9, ZNF578, RP11-345J4.3, FUT2, ZNF320, PPM1N, B3GALT1, MIA2, CCDC27, HOOK2,
TMEM67, ZNF70, SFTPB, TBXA2R, ALG14, LIPE, GBP1P1, TRIM72, ZNF101, EMX2, AIRIM, HNRNPA1P54, RAB2B, SCUBE1, RP4-701O16.5, ILKAP, RP11-628J14.1, WNK4, KXD1, SYT5, OR7E21P, RAC1P4, CH17-125A10.1, MYH4, MYH13,
KRT18P51, ZIC4, KRTAP5-4, AC126365.1, RP1-140J1.4, SNX18P14, MCHR2, RBMXP2, HNRNPABP1, FAM197Y2, AC068044.1, SPTSSB, ATP12A, RP11-262D11.2, KRT8P24, CCDC60, RP11-417N10.5, HNRNPA1P43, HAVCR1, PPIAP13, LGALS14, FAABTP, SLC39A5, CTD-2349B8.1, SNX18P12,
GLYATL2, KNG1, NOXO1, SUCLG2P4, EXD1, UGT2A1, RP11-805F19.4, LRRC43, GPATCH2, ZNF610, RASL10A, TEKT3, GOLGA2P9, RGS11, ZFP2, SLC14A1, DSCAM, NRROS, TCEANC2, ABCC13, PRORY, SYCP3, FMR1, SSTR2, WFDC11,
TUBA5P, FAM110D, NKAP, RAMP3, EEF1A1P5, GDF5-AS1, AC138517.6, GFRA1, PPM1D, DMGDH, NRL, CD180, LRRC37A5P, P2RX2, LIPC, NBEAP1, SUN3, INSL3, TAF8, CYCSP35, RP11-756P10.3, SCAND3, TNFRSF13C, CTC1, RP11-473P24.2,
BDKRB1, SKA2P1, BHMT, HP, TTLL10, RP11-553P9.1, RP11-93O17.2, KIAA1210, RPL12P42, GPR4, RP11-542C16.2, CNR2, GFRAL, SEC14L6, FAM180A, PCP4, PCDH11X, ZNF485, BCAS3, RP11-457M11.6, PPP1R14BP2, LLNLF-173C4.1, CRX, LANCL2, KRT8P18,
RP11-153M7.3, PMCHL2, MDGA2, MTND5P11, ZSCAN2, RELN, KAT7, STEEP1, FAM76A, COL28A1, CTC-429P9.4, LAMB4, LRRTM4, DCUN1D3, GP2, CNDP1, RPS11P6, TLR7, CLCN3P1, KRT8P11, TIPE3, ENDOV, AC098614.2, CTD-2192J16.17, LMO3,
CCNDBP1, AC074141.3, PDE1B, MAP4K1, TIMM50, AC004076.7, HERC2P5, ZNF268, CACNA1A, EMC3-AS1, TAPBPL, MIXL1, ZNF875, SLC30A8, HERC2P8, IFT22, RP1-34L19.1, NPM1P27, LRRC37A, PSD4, AARS1P1, ABC12-47043100G14.2, ABC9-43961700F1.1, ABCB10P1, ABHD17AP8,
AC002127.2, AC004386.3, AC004866.1, AC005042.1, AC005176.3, AC005357.1, AC005626.3, AC006070.12, AC006133.3, AC006133.7, AC006328.1, AC006335.10, AC006335.6, AC006366.3, AC006390.4, AC006445.1, AC006499.9, AC006987.5, AC006989.2, AC007115.3, AC007274.2, AC007274.5, AC007322.1, AC007322.3, AC007322.5,
AC007322.7, AC007742.3, AC007967.3, AC007967.4, AC008173.1, AC008622.1, AC008641.1, AC008746.10, AC008984.5, AC009121.1, AC009161.1, AC009237.13, LINC03052, AC009237.4, AC009237.5, AC009237.6, AC009491.1, AC009491.2, AC009494.3, AC009892.2, AC009892.5, AC009892.9, AC009947.2, AC009965.1, AC010086.5

Transcription factor: ZNF492 (zinc finger protein 492)
